# POIRIER-BIENVENU NEURODEVELOPMENTAL SYNDROME

Organism: Homo sapiens
Source: Rat Genome Database disease ontology annotations
Evidence codes: IAGP association of genotype and phenotype

A neurologic disorder characterized in most cases by early-onset seizures and variably impaired intellectual development .

Genes annotated directly (2):
- CSNK2B (casein kinase 2 beta): IAGP from ClinVar; IAGP from OMIM; IAGP from ClinVar PMID:11574463; 2 more
- P4HTM (prolyl 4-hydroxylase, transmembrane): IAGP from ClinVar PMID:25741868

Identifier: DOID:9002536
Synonyms: CSNK2B-RELATED CONDITION; CSNK2B-RELATED INTELLECTUAL DISABILITY WITH OR WITHOUT EPILEPSY; POBINDS
Parent terms: is a intellectual disability; is a epilepsy; is a Neurodevelopmental Disorders
